beta-lactamase activity
Homo sapiens, Gene Ontology annotations

Catalysis of the reaction: a beta-lactam + H2O = a substituted beta-amino acid.

Identifier: GO:0008800
Parent terms: is a hydrolase activity, acting on carbon-nitrogen (but not peptide) bonds, in cyclic amides
Aspect: molecular function
Evidence codes: IDA direct assay; IEA electronic annotation

Genes annotated directly (4):
- MBLAC2 (metallo-beta-lactamase domain containing 2): enables, IDA PMID:31434986; IEA
- DCLRE1B (DNA cross-link repair 1B): enables, IDA PMID:31434986; IEA
- DPEP1 (dipeptidase 1): enables, IDA PMID:32325220; IDA PMID:6334084; IEA
- DCLRE1A (DNA cross-link repair 1A): enables, IDA PMID:31434986; IEA
